Organism: Homo sapiens
Source: miEAA, miRWalk GO mature

microRNAs (13):
- hsa-miR-448
- hsa-miR-296-3p
- hsa-miR-484
- hsa-miR-15a-5p
- hsa-miR-191-5p
- hsa-miR-26b-5p
- hsa-miR-877-3p
- hsa-miR-335-5p
- hsa-miR-192-5p
- hsa-miR-548b-3p
- hsa-miR-16-5p
- hsa-miR-128-3p
- hsa-miR-93-3p

microRNA set: GO0050798 activated t cell proliferation
